microRNA set: ATP6V1A
Species: Sus scrofa
Database: miEAA, miRTarBase mature

microRNAs (1):
ssc-miR-143-3p
